Organism: Homo sapiens
Source: miEAA, NPInter mature

microRNAs (1):
hsa-miR-424-5p

microRNA set: circLARP4
